Organism: Homo sapiens
Source: ChEA3 tissue library, cervix
Content: genes co-expressed with the factor in samples of this tissue

Co-expressed genes (300):
AGBL4, HOPX, RP11-313E4.1, TRPM6, RP3-340H11.2, SLC6A4, HMGB1P3, RPL3P8, CTA-85E5.6, HYAL4, PYHIN1, RP11-7D5.2, RP4-765C7.2, RP11-458I7.1, EFCAB10, ERMN, P2RY10, TEKT2, RPS15AP12, KRT26, LYL1, TXK, RP11-697N18.1, LYVE1, RUBCNL,
RP11-365H23.1, CTLA4, VWC2, CNEP1R1, APOF, CCL19, CD244, PRR27, GRK7, TMEM71, ZNF136, CTD-3105H18.14, CMC1, RP11-124D2.7, PDCL3, RP3-334F4.2, CLVS1, RP11-6C10.1, OR13I1P, PSMD10P2, TMEM273, RPL30P14, CTC-539A10.7, ERV3-1, RPL12P19,
RP13-926M18.1, RPL10P5, RPL11P5, RP11-558O12.1, PSMB3P2, SLC9B1, FMO9P, NAT1, RP5-1068B5.1, NCR1, IFNGR1, CPPED1, RP11-715J22.1, NPM1P30, FAM193A, RPL7P25, RP11-3K24.3, AC006539.2, RPL6P12, KBTBD3, RP11-691N7.6, MMP12, RP11-849F2.10, CATSPER1, NLRP3,
LST1, SAMSN1, BORCS7, RPS15AP17, ACTR3P2, ZNF209P, RPS6P2, NIFKP2, CTD-3066C23.1, RPL23AP22, RPL23AP63, RP11-348M3.2, PCMTD1P2, RPL10AP5, FTLP5, ARF4P1, EIF4EBP3, HMGB1P9, MYL6P5, FABP5P11, EVI2B, TXLNGY, H3P12, CLEC4F, DNAAF11,
TFF2, RP11-110J1.2, RPS23P8, AC005019.2, UPK3A, RP11-63E16.1, RP11-94D20.1, CD1C, RPL12P26, RPL32P31, LOXHD1, RP11-1060J15.5, RPS11P7, PRR29, RP11-5P22.1, UQCRFS1P2, TP53AIP1, RP11-213G2.5, CAP1P2, TPK1, OR2C1, CTA-440B3.1, C5orf58, HPGDS, SULT6B1,
EIF2S2P2, HMGB1P41, RPL15P20, RGS2, SLC25A5P5, RPL12P27, RPL3P12, CDH15, RP11-1036F1.1, SIDT1, ZDHHC22, RPL3P7, CTD-2311A18.1, FTOP1, RPL12P29, CYTIP, MOSPD2, HSCB, PLAUR, TMEM176A, EEF1B2P1, MS4A7, PIK3R5, RPS3AP24, CD207,
AC105342.1, RPL17P41, RPL6P30, RP11-323I15.2, NOC2LP2, RPL6P2, BIN2, ANP32AP1, SLC4A8, CYP7A1, AC104843.3, ZNF807P, NAMPTP1, CD53, CNOT6LP1, RPS26P3, RP11-841C19.1, CPVL, RPS7P3, PLA2G5, RP11-665C16.1, TMEM210, UQCRBP1, TMSB4X, RP11-353H3.1,
RPL21P39, RP11-397P13.7, HSPA8P9, RP11-1396O13.2, C4orf33, LMNTD1, RP3-375P9.2, AL353662.1, ACKR2, HACD4, RP11-219I21.1, MIA, SLA, APOBEC3H, CARD16, MMP10, CFP, NPL, MINAR2, GTF2H5, RP11-416L21.1, RSPH4A, FO538757.2, TRAT1, GLIPR1,
LITAF, PRAM1, ZFY, SDS, AC007899.3, CNGA1, FCAR, STMP1, MPHOSPH6, SRGN, DDX11L9, RP11-58A11.2, RPL21P8, SNTG1, QPCT, TPMT, MS4A6A, SLC16A10, ZNF665, CTC-458A3.1, CCNH, RPL21P4, RPL12P1, RPL36AP41, DHRS9,
SPATA31A7, VNN1, DYNLT1, FPR2, TBCCD1, RP11-12A2.1, TMSB15B, CA13, RP11-129B9.1, RPL6P21, CTSS, PLSCR1, UBE2QL1, CD1E, NR1I3, FLG2, SHLD2P1, ARSK, SNAP23, RPL21P10, ANKRD62, CREM, C1GALT1C1, CTC-260F20.3, ARHGDIB,
SH2D3C, ALOX5, SH2D1A, LMBRD1, CCDC28A, P2RX1, RP13-258O15.1, SEPTIN7P9, PTPRC, RPP30, ASGR2, EAF2, CLEC7A, TIMM21, UBE2W, MNDA, SELL, RP11-203F10.6, BATF, N4BP2L1, THEMIS2, CTD-2410N18.1, GMFG, CLEC4A, EREG,
PTMAP3, FBXO36, IPCEF1, CENPS-CORT, TRIM71, RP11-570G20.1, LY86, TNFSF18, TNNT2, PCDHB9, RPL6P25, ABCB5, RP11-64K12.1, GIMAP2, IL23A, AOAH, GPR132, RP11-296O14.1, LRRC34, CABP7, VSNL1, FTLP2, RPL21P123, COQ10B, RP1-273G13.1

Transcription factor: ZNF157 (zinc finger protein 157)
